hepatitis
Homo sapiens, Alliance of Genome Resources disease annotations

A liver disease that is characterized as an inflammation of the liver.

Identifier: DOID:2237
Parent terms: is a liver disease
Child terms with annotated genes: alcoholic hepatitis (33); viral hepatitis (164); Chronic Hepatitis (25)
Evidence codes: IAGP association of genotype and phenotype; IDA direct assay; IEA electronic annotation; IEP expression pattern

Associated genes (35):
- ABO (ABO, alpha 1-3-N-acetylgalactosaminyltransferase and alpha 1-3-galactosyltransferase): implicated, IAGP PMID:32379894
- ACE (angiotensin I converting enzyme): marker via orthology, IEA based on Ace (Rno)
- AFP (alpha fetoprotein): marker via orthology, IEA based on Afp (Rno)
- ATP7B (ATPase copper transporting beta): implicated via orthology, IEA based on Atp7b (Rno)
- CP (ceruloplasmin): marker via orthology, IEA based on Cp (Rno)
- CPS1 (carbamoyl-phosphate synthase 1): marker via orthology, IEA based on Cps1 (Rno)
- CXCL1 (C-X-C motif chemokine ligand 1): marker via orthology, IEA based on Cxcl1 (Rno)
- CXCL2 (C-X-C motif chemokine ligand 2): marker via orthology, IEA based on Cxcl1 (Rno), Cxcl2 (Rno)
- CXCL3 (C-X-C motif chemokine ligand 3): marker via orthology, IEA based on Cxcl1 (Rno)
- F5 (coagulation factor V): marker, IEP PMID:15340576; IEP PMID:1903342 | marker via orthology, IEA based on F5 (Rno)
- FASLG (Fas ligand): marker, IEP PMID:10950056 | marker via orthology, IEA based on Faslg (Rno)
- GOLM1 (golgi membrane protein 1): marker, IEP PMID:21140449
- IFNG (interferon gamma): implicated via orthology, IEA based on Ifng (Mmu)
- IL4 (interleukin 4): implicated via orthology, IEA based on Il4 (Rno)
- KIT (KIT proto-oncogene, receptor tyrosine kinase): marker via orthology, IEA based on Kit (Rno)
- LIPC (lipase C, hepatic type): implicated via orthology, IEA based on Lipc (Rno)
- MET (MET proto-oncogene, receptor tyrosine kinase): marker via orthology, IEA based on Met (Rno) | marker, IEP PMID:8778194
- MIR21 (microRNA 21): marker, IEP PMID:21749846
- NOS2 (nitric oxide synthase 2): marker via orthology, IEA based on Nos2 (Rno)
- NTHL1 (nth like DNA glycosylase 1): marker via orthology, IEA based on Nthl1 (Rno)
- OGG1 (8-oxoguanine DNA glycosylase): marker via orthology, IEA based on Ogg1 (Rno)
- OTC (ornithine transcarbamylase): marker via orthology, IEA based on Otc (Rno)
- PDCD1 (programmed cell death 1): marker, IEP PMID:19739236
- PDCD10 (programmed cell death 10): marker, IEP PMID:32186778
- PLAT (plasminogen activator, tissue type): marker, IEP PMID:1909901
- SELL (selectin L): implicated via orthology, IEA based on Sell (Rno)
- SHC1 (SHC adaptor protein 1): marker via orthology, IEA based on Shc1 (Rno)
- SLCO1B1 (solute carrier organic anion transporter family member 1B1): marker via orthology, IEA based on Slco1b2 (Rno)
- SLCO1B3 (solute carrier organic anion transporter family member 1B3): marker via orthology, IEA based on Slco1b2 (Rno)
- SLCO1B7 (solute carrier organic anion transporter family member 1B7 (putative)): marker via orthology, IEA based on Slco1b2 (Rno)
- SPP1 (secreted phosphoprotein 1): implicated, IDA PMID:15712659
- TF (transferrin): implicated via orthology, IEA based on Tf (Rno)
- TNF (tumor necrosis factor): implicated via orthology, IEA based on Tnf (Rno)
- TSC2 (TSC complex subunit 2): marker via orthology, IEA based on Tsc2 (Rno)
- VWF (von Willebrand factor): marker, IEP PMID:25715487

Further genes annotated to more specific terms (178):
IRF5, CYP7A1, SLC11A1, MIR107, IRF9, IL33, FAS, HLA-DQB1, IFNAR2, FOXP3, HLA-DQA1, PLAUR, CXCL8, IL13, MIR223, SAMHD1, VDR, ADIPOQ, KEAP1, CD226, EIF2AK2, CCR5, IFNGR1, FGF19, STAT4,
AHR, TERT, CPT1A, AGT, TLR2, ABCA1, CTLA4, ABCC2, CD68, NLRP3, MBL2, PDIA3, MTHFR, ALB, IGF2, NR0B2, NCR1, STAT1, KLRK1, AICDA, LEP, TNFSF13B, MPL, KIR3DL1, CRP,
KLRC1, LGALS3, NQO1, C2, NR1H4, ZC3H12A, CCL3, CD1D, IFNA2, MX1, ICAM1, CCND2, TNFRSF1A, PTX3, PRDM1, IDO1, IL10, CD274, HMGCR, IL2RB, F2, IFNL3, NFKBIA, CTNNB1, CLEC4M,
HLA-DPB1, LEPR, MIR146A, NCR3, APP, KRT18, IL12B, CCL5, KIR2DS1, DNASE1, CCL4, CCR3, CA2, TLR9, IFNAR1, CA9, CYP2E1, USP18, GGT1, PREX2, ADAR, DDR1, HLA-DPA1, CLDN1, PRF1,
KIR3DS1, MYD88, GPT2, IL1B, STAT3, EIF2AK3, TNFAIP3, ITPA, APOE, MIR181C, IL18, SREBF1, GPT, MIR155, TLR4, AURKA, SLC6A4, CXCL10, LRP1, IFNL4, IL27, ITIH4, GSTT1, KRT8, GPC3,
SMAD4, CD209, IL6, PPP1R15A, HLA-G, GSTM1, ZFHX3, KIR2DL2, CEMIP2, HRAS, ABCB11, LDLR, UGT1A6, JAK1, CCL2, CYP2D6, STAT2, PPARA, DOCK8, MYC, HLA-DRB1, SLC10A1, AKT1, IFNL1, APOA1,
TLR3, STING1, ANG, IL21, PLAU, IL10RB, TAP1, TGFB1, IL2, EFTUD2, ABCB1, MIR122, COL1A1, CA1, IL12A, CYP27B1, CD163, IL33R, MAP4K4, NFKB1, VEGFA, CCND1, ISG15, XRCC1, UGT1A1,
GRAP2, IL32, TREM1
